Organism: Homo sapiens
Source: Harmonizome dataset HPO Gene-Disease Associations
Set type: phenotype
Association: gene-phenotype associations by mapping disease genes to disease phenotypes
Measurement: association by data aggregation

Genes (11):
- ALPL (alkaline phosphatase, biomineralization associated)
- CTNS (cystinosin, lysosomal cystine transporter)
- CYP27B1 (cytochrome P450 family 27 subfamily B member 1)
- CYP2R1 (cytochrome P450 family 2 subfamily R member 1)
- DDR2 (discoidin domain receptor tyrosine kinase 2)
- DYM (dymeclin)
- FGFR3 (fibroblast growth factor receptor 3)
- NOG (noggin)
- SBDS (SBDS ribosome maturation factor)
- SLC34A3 (solute carrier family 34 member 3)
- VDR (vitamin D receptor)

Set: abnormality of the costochondral junction
Any anomaly of the costochondral junction. The costochondral junctions are located between the distal part of the ribs and the costal cartilages, which are bars of hyaline cartilage that connect the ribs to the sternum. (Human Phenotype Ontology, HP_0000919)
Link: http://compbio.charite.de/hpoweb/showterm?id=HP:0000919
